# male sex determination

Organism: Danio rerio
Source: ZFIN single-gene phenotypes, by affected structure or process
Aspect: biological process

The specification of male sex of an individual organism.

Genes whose perturbation gives this phenotype (24):
- ar (androgen receptor): (increased occurrence) ar<uab105/+> (AB) ZDB-PUB-171223-7; (decreased occurrence) ar<uab105/uab105> (AB) ZDB-PUB-171223-7
- brca2 (BRCA2 DNA repair associated): (increased occurrence) brca2<hg45/hg45> ZDB-PUB-181213-8
- brip1 (BRCA1 interacting DNA helicase 1): (increased occurrence) brip1<hg57/hg57> ZDB-PUB-181213-8; (increased occurrence) brip1<hg56/hg56> ZDB-PUB-181213-8
- cyp17a1 (cytochrome P450 family 17 subfamily A member 1): (increased occurrence) cyp17a1<ihb144/ihb144> (AB) ZDB-PUB-180913-14
- cyp19a1a (cytochrome P450 family 19 subfamily A member 1a): (increased occurrence) WT + MO1-cyp19a1a ZDB-PUB-170217-5
- dnd1 (DND microRNA-mediated repression inhibitor 1): (increased occurrence) dnd1<ma6/ma6> ZDB-PUB-170722-1
- ercc4 (ERCC excision repair 4, endonuclease catalytic subunit): (increased occurrence) ercc4<hg69/hg69> ZDB-PUB-181213-8; (increased occurrence) ercc4<hg68/hg68> ZDB-PUB-181213-8
- fanca (FA complementation group A): (increased occurrence) fanca<hg41/hg41> ZDB-PUB-181213-8; (increased occurrence) fanca<hg40/hg40> ZDB-PUB-181213-8
- fancb (FA complementation group B): (increased occurrence) fancb<hg42/hg42> ZDB-PUB-181213-8
- fancc (FA complementation group C): (increased occurrence) fancc<hg43/hg43> ZDB-PUB-181213-8
- fancd2 (FA complementation group D2): (increased occurrence) fancd2<hg47/hg47> ZDB-PUB-181213-8
- fance (FA complementation group E): (increased occurrence) fance<hg48/hg48> ZDB-PUB-181213-8
- fancf (FA complementation group F): (increased occurrence) fancf<hg50/hg50> ZDB-PUB-181213-8
- fancg (FA complementation group G): (increased occurrence) fancg<hg53/hg53> ZDB-PUB-181213-8
- fanci (FA complementation group I): (increased occurrence) fanci<hg54/hg54> ZDB-PUB-181213-8
- fancl (FA complementation group L): (increased occurrence) fancl<hg59/hg59> ZDB-PUB-181213-8
- fancm (FA complementation group M): (increased occurrence) fancm<hg61/hg61> ZDB-PUB-181213-8; (increased occurrence) fancm<hg60/hg60> ZDB-PUB-181213-8
- figla (folliculogenesis specific bHLH transcription factor): (increased occurrence) figla<umo14/umo14> (AB) ZDB-PUB-180906-10
- gdf9 (growth differentiation factor 9): (increased occurrence) WT + MO1-gdf9 ZDB-PUB-170217-5
- nr0b1 (nuclear receptor subfamily 0, group B, member 1): (decreased occurrence) nr0b1<zf716/+> (AB) ZDB-PUB-160610-17; (increased occurrence) nr0b1<zf716/zf716> (AB) ZDB-PUB-160610-17
- palb2 (partner and localizer of BRCA2): (increased occurrence) palb2<hg62/hg62> ZDB-PUB-181213-8
- rad51c (RAD51 paralog C): (increased occurrence) rad51c<hg64/hg64> ZDB-PUB-181213-8; (increased occurrence) rad51c<hg65/hg65> ZDB-PUB-181213-8
- slx4 (SLX4 structure-specific endonuclease subunit homolog (S. cerevisiae)): (increased occurrence) slx4<hg67/hg67> ZDB-PUB-181213-8; (increased occurrence) slx4<hg66/hg66> ZDB-PUB-181213-8
- ube2t (ubiquitin-conjugating enzyme E2T (putative)): (increased occurrence) ube2t<hg70/hg70> ZDB-PUB-181213-8

Identifier: GO:0030238
Parent terms: is a sex determination; part of multicellular organism development
Child terms with annotated genes: male germ-line sex determination (1)
